Cell type: L5_6_themis, Temporal cortex
Species: Homo sapiens
Database: singleCellBase
Subtypes: L5_6_Themis_Ntng2; L5_6_Themis_Sema3a
Papers: Identification of epilepsy-associated neuronal subtypes and gene expression underlying epileptogenesis
Tissue: Temporal cortex

Markers, PMID 33028830 (6):
DCSTAMP NR4A2 NTNG2 OPRK1 PXDN THEMIS

Markers, PMID 33028830 (6):
OPRK1, PXDN, GRIK3, NR4A2, SEMA3A, THEMIS
